Organism: Homo sapiens
Source: GTRD 20.06 (part 3 of 3)
Method: at least one ChIP-seq meta-cluster of the factor in the promoter, -1000 to +100 bp from the transcription start site

Bound genes, continued:
RBM39 ENSG00000280265 TANK KCNE1 TCHHL1 CDKN2B CASP10 ZBTB35 CLN6 ARPP19 NUDT1 TIMM44 CIP2A AL133299.1 ENSG00000260860 LINC02843 MIRLET7A2 PSMD8 HAUS4 MFSD2B LOC124900339 AC079866.2 OR10J6P FBXO28 CIT
PTPN4 PEF1 LOC101927253 NAXD PSMD1 PTPN22 FRY TM4SF19 MILR1 FCHSD2 MIR6514 ENSG00000278324 LINC02324 LINC02845 PMF1 TENM4-AS1 BAMBI ENSG00000273851 ENSG00000244541 AC015712.7 SNX15 SELENBP1 C17orf58 GLRX PREX1
ADGRG6 ENSG00000257497 SORBS3 AL589642.2 SCG5 SLC35F3 TARBP1 NSMCE3 LINC02292 TMEM95 HSF1 ACOX2 NR1H2 CXCL17 RNU6-833P ZC3H6 THAP9 RNU6-681P CCN2 SLC22A4 ENSG00000175841 MAP9 RNU7-2P MCAM RPL21P2
MGST1 DRC12 EVI2B NKTR ZNF460 ENSG00000235382 TRAJ61 SLC38A2 APCDD1L-DT HNRNPU ENSG00000253102 ENSG00000226419 ENSG00000164393 AVEN USP7 TRAK1 IL34 AFAP1 PSMB6 AL583803.1 UBE2E1 EIF1AD MCU AC007686.2 ENSG00000235494
ENSG00000145075 ABCD2 DYNC1I2 SLC67A1 FAM225A CHAC1 CDKN1C ZNF697 PDLIM3 CPQ AL138963.1 ADARB1 LINC01426 ERP44 ABHD5 TRDJ1 H2AJ TWSG1-DT PRELID3A HINFP ENSG00000243864 OLAH ANKRD40 SNHG26 MIR99AHG
RNU7-1 SLAIN2 CSE1L SCAMP4 RNU6-323P BCL2L13 TRIB1 SPEN SNORD59A RNU6-170P CCR1 PARL RNF13 ENSG00000253320 PPFIA4 TOGARAM1 ENSG00000280326 DIS3L2 UTRN LINC00974 ENSG00000272556 ZNF136 SP100 LOC124900270 PFKFB2
DVL2 SLC35E4 SLC28A1 ENSG00000226412 AL354892.1 MIR4999 SIRLNT ENSG00000179277 ENSG00000231196 ATP6V1D AC004817.3 PPP2CA LRRC7 LUM SULT1B1 SEH1L ENSG00000253257 AC009093.4 PROSER2-AS1 RN7SL26P ENSG00000240524 CAV1 UGCG UBXN7-AS1 ENSG00000269519
SLMAP PKD1L2 RN7SL684P CA5B MMP24OS LOC101929698 PPBPP2 AL031663.3 LINC01537 TMEM161A CEP89 RPS6KA2 AC022034.4 LINC01513 ENSG00000259687 SACK1F ENSG00000263648 JMJD1C-AS1 YTHDC2 AC073263.2 AC007493.2 MYCBP2 ZNF331 SUMF2 ZDHHC18
TRIM32 ABCD3 AL158801.3 NRAS MZF1 AC006581.2 TK1 MOB1B MCM3 PKNOX2 AL354919.1 HSD17B2 B4GALT6 WNT10A CCDC47 LINC00547 RNU6-1254P TRBV19 LINC02343 RBFOX2 STAT2 GPR156 AC090948.2 HLA-DMA DCUN1D4
AC084018.2 NFYC ENSG00000248846 CAPS ZNF721 CGGBP1 KBTBD2 SLC38A4 PAK1 SLC7A13 ENSG00000249590 DCAF8-DT PRSS12 FAAP100 TMEM45A ENSG00000216811 MAMDC2-AS1 ENSG00000234811 CCDC17 CCT6A ANKZF1 OR13G1 RALB ATP2B4 RNU6-188P
COPB2 C5orf52 UGT2A3 MYO10 PGK1 DAW1 EIF4EBP3 ALS2 ENSG00000256861 S100A9 ENSG00000272896 AL031123.2 IFIT2 APOA5 MYO1B ENSG00000234282 PSME2 AC004771.4 DBF4 AL139316.1 UBE2F-SCLY REPS1 ULK3 AC005999.1 RNA5SP298
ENSG00000278842 PIWIL2 CDC42BPA AC037450.1 ENO1 LINC00365 EIF5B CYP4F3 ENSG00000258957 ENSG00000231032 ZNF627 JPH1 CAB39L FSBP LINC02499 CCNL2 ENSG00000258552 COBL SIPA1L3 SGK3 AKR1B15 HSPB2 RPUSD2 SIAH2 P4HA2
AL137224.1 TRAC TDRKH-AS1 FAM174A RNFT2 TRAF2 IFITM10 SAMHD1 LAD1 NRBF2 GTPBP1 ENSG00000226580 CFD MIR4439 MLH3 LINC01629 JPH2 RWDD4 INTU C1QL1 ENSG00000259404 CNKSR1 MAML2 FRMD8 ENSG00000268870
ESRP1 KTN1 ZNF44 AP003476.1 MIR6782 DCXR-DT AC006159.2 SYNJ2 CLCN1 TFAP2A ENSG00000249129 ENSG00000263748 RMDN1 ADRM1 RAB40B NFE2L2 AL807757.1 SPOCD1 ZNRF3-AS1 CSTF1 ATF7 PLA2G4B USP34 PACS1 CLCC1
ENSG00000230621 ELMOD3 SLC39A9 SREBF2 LRRC37A5P AC048344.4 ENSG00000279113 EGFLAM-AS2 LCIIAR MIR1183 PACSIN2 AC037486.1 PDP1 ARF4 PFKFB4 CTNNA3 GPR161 DSE RMI1 ENSG00000183514 SEC22C HOXB6 GCA ATG2A RHOH
MPP7 STARD7 DNAJC6 MICU1 PROSER3 LOC124903074 ENSG00000279164 TMEM123 MIR8074 FBXW7 PLS3 ENSG00000214826 RNU6-145P ENSG00000223899 IL21R VPS33A NLGN1-AS1 BLID NBEA KRTAP3-1 COPS3 RASGEF1B SRP19 COX6A1 XXYLT1
ANAPC15 ZNF254 ENSG00000232115 RN7SL3 FAM117A DRAM1 RNU6ATAC11P ENSG00000233270 STX18-AS1 AC007879.2 KLHDC2 TRPC6P5 TPRG1L LINC00632 CYTH1 FANCI TXLNB EEF1A1P36 TP53 TSPAN1 CST5 HAPSTR1 EYA1 GPAA1 CCNE2
PMEL GPER1 ZCCHC24 RNU7-115P AC114489.1 MINCR LINC01144 ENSG00000257668 LIX1L DMP1-AS1 EARS2 KIF1B MTOR LINC00460 TMCO6 MFN1 MAP3K14 PTGES3L CTSF CRISPLD1 ENSG00000242598 GPR157 MRPS18C MARCHF4 EPN3
AC055764.2 TMX2 RNU6-1300P NAV2-AS3 TRAF3IP2 ENSG00000226756 ARID1A KCNK1 HMGXB3 PPM1A TIMM29 GNB5 PSMD3 LINC01093 DZIP1L ENSAP1 RNU6-821P GLIS1 FER1L4 ENSG00000250770 ALPK2 ENSG00000253468 ETAA1 NFKBID AJ009632.1
LAMTOR5-AS1 IL33R NAPA PLD1 AC096558.2 PKP1 NSMCE1 ENSG00000265316 PCDHA13 SCAT2 EFTUD2 TM4SF1-AS1 MYOM3 MTCYBP23 ENSG00000249069 ENSG00000213118 Y_RNA RHCE LTA4H ARMC1 ENSG00000273007 STX12 SWSAP1 RNU6-107P ZNF703
NCF4-AS1 FHAD1 USP39 TYSND1 RP9 PRDM9 MARS1 ENSG00000233264 STXBP1 EPS8 ANKHD1 C12orf57 TREM1 COSMOC MSH5 ENSG00000254262 AKR1B1 RNU7-143P CLDN2 INSIG2 SLC39A10 MCPH1 MCFD2 RNA5SP334 ENSG00000214145
ZNF587B DOC2A ARHGEF11 RPS20P25 LOC730338 ENSG00000232342 MTFR1 HDGF IFI44 NANS LYST HPS4 ANKRD40CL TMED3 CIAO1 AC138393.3 PMCH LNCBRM LAMA4 TRIM6 MTMR12 ENSG00000251161 SNAP47 ZNF30 SNORD114-15
EPGN YIPF5 ZBTB20 ENSG00000233664 LNPEP TEAD4 C19orf81 TRAJ2 PSMC2P1 ENSG00000283234 LIMD1 VRK3 YAF2 AKAP12 DEDD2 C3 GCAWKR ARHGAP31-AS1 SLC35F2 FAM168A ENSG00000237298 BPGM AC104036.1 QPCT RHOB
ENSG00000236030 LIPH ARMC9 NEDD4L ZNF687 ENSG00000235422 RPL21P119 ENSG00000251682 FAM178B STAG1 MLLT1 AL139383.1 ENSG00000276418 MGLL BIRC2 KPNA1 GTPBP3 DNAJC2 RPS25P7 MTND4LP30 ENSG00000235811 MIR3165 PRMT2 SHANK2 LOC124900193
PLEKHB1 ENSG00000261459 ZNF91 ACOT7 NUP88 TPD52L1 ASXL2 AL355076.2 ESYT3 MDC1 CPNE4 PDE7B GOSR2 ARID4A TRBV8-1 TMEM65 ORC6 ENSG00000251685 HLA-G AP004609.1 ENSG00000279029 ENSG00000259712 ASIC5 UBA52 CTSE
VPS18 FRMPD2 CRLF3 DGKA LINC01411 ART3 ENSG00000233047 POLG-DT TMEM245 CYP2R1 KRTAP4-6 ENSG00000224579 ERAP1 LINC01012 ENSG00000278275 CUL1 ENSG00000241690 MPC2 RNA5SP320 MAP3K7CL HS3ST1 EXOSC1 SRRM1 AC005392.3 ABLIM3
SNORD114-23 ENSG00000278962 AL731566.3 ENSG00000213197 SAP30BP AC138123.1 NOVA1-DT NACA ZFAT HNRNPLL ENSG00000236717 MAP1LC3B ENSG00000184012 XKR8 TLR1 BAG6 ENSG00000267526 KAT8 ENSG00000175170 TRBV12-2 GDI2 S100A4 INTS11 PSMB4 SOS1
GEM AC091173.1 PPP3CA KIF23 SYNPO2L ENSG00000234967 SDR9C7 RBMS3 REELD1 TAF7 CYREN ENSG00000230882 RNU11-5P IDI2-AS1 ENSG00000176700 MIR587 PRICKLE1 GALNT12 LOC124900409 ENSG00000279183 RABGAP1L TCTN3 SMAD1 BANK1 DNAI3
USP3 TRAF6 TRIM29 CLTRN CSE1L-DT ENSG00000274500 UBN1 LOC124909383 LOC105378933 TXNRD1-AS1 ENSG00000267740 ENSG00000274855 MXD4 LINC00174 SRP14-DT AP3M2 YWHAZ IDH3A CCT7P2 AC027237.4 AC023669.2 FBXL13 H4C8 RNU6-1091P TMEM127
LTBP3 MYOM1 PRKD3 TACC3 ENSG00000256632 MYO5B ANKRD2 CSTF2 SLCO2B1 CYP27A1 ENSG00000278009 GAD1 ENSG00000219986 MIR4769 CFAP45 AL139246.4 SH3BP4 BTC RNVU1-27 ENSG00000283580 SCGB2A2 LOC124904546 ENSG00000256196 AL357127.1 USF1
PBX1 ENSG00000254853 PLEKHA7 TLE2 C1RL-AS1 FOXG1 ENSG00000250727 RBKS EFHC1 RHEB BUB3 ESYT1 CCNL1 SNRPB PDXK AP2A1 KDM6A CDH13-AS2 AGBL5 SAMD11 CALCOCO1 PBRM1 ENSG00000259380 COLGALT1 POLR2B
HIBCH PHLDA3 ENSG00000177337 EIF2AK4 MIR5093 ZNF687-AS1 MPZL3 GON7 LDLR VAMP7 EIF4A3 NIPSNAP2 CSTF3 PSME1 NXPE3 SRD5A3 SMARCA2 POC1B-GALNT4 ZNF211 ZNF844 PRKACA TBC1D4 U91324.1 ATP8B4 TAS1R3
SPRR2D ACTA2-AS1 TMEM231 TRAPPC3 STX5-DT VPS9D1 SPPL2B ENSG00000228903 UPF1 AC097641.2 KIAA0319 ZNF295-AS1 USP40 TSR2 PIK3CA LIN9 ANG ZNF431 SAMD12 LCP1 TACC2 LINC00330 STK40 AP003059.2 TOP2A
PRMT5-DT S100A8 CDK6-AS1 ENSG00000232855 THAP2 GEMIN8 SMCO2 SIRT2 KMT5C AC004828.1 ENSG00000257599 MMP3 MRPS31P1 NUP98 CREBZF AKR1D1 MTARC1 MID1IP1 XPO6 ENSG00000261242 ENSG00000236710 INPP4B ZNF622 ENSG00000233143 DZIP3
ERBB3 STRA6 SYCE2 ADPRM CASP4 ENSG00000280193 CSNK1G3 TMEM86A AP003068.1 SAMD9L ROBO4 TPBG SEMA3B MRPL40 MPRIP VXN ICA1L ENAH ENSG00000278866 RNU6-268P ENSG00000258711 DNAAF3 MAP4K3 AL137060.3 HAS2-AS1
PEX2 LOC100129589 MAX-AS1 ARAP1-AS2 SETD5 SLC38A7 AKNAD1 SSTR5 TXNDC16 RIPOR3-AS1 LINC02210 TP53INP2 RUVBL1 TBCCD1 ZNF709 PIGT C9orf72 HERC1 ENSG00000237854 CHPT1 ENSG00000214900 ZSWIM4 YAP1 AL008635.1 CTNNBL1
PDGFA ZNF277-AS1 ENSG00000225642 IFIH1 ENSG00000233672 AKNA CEP97 SPEG AC090617.2 RNU6-143P PUS10 GABARAPL1 MKRN2OS ENSG00000273596 RAB30 NFIA-AS1 MIEF1 NINJ2 BDH1 AC123595.2 SDAD1 HYI-AS1 LAIR1 ENSG00000258897 SLC11A2
TIPIN NISCH MGA RNU6-348P CSRP1-AS1 AC040170.1 LINC02901 FUT5 LINC01907 MRPL38 HBP1 ABHD4 TUBAL3 TFDP2 ENSG00000257303 P2RY6 TRIM45 ZKSCAN7P1 TBC1D20 KCNV1 H3-3A TMCC2 ABI2 NCOA2 DOCK10
RBM47 ARMC3 CS CST6 REN EPRS1 MELTF RPS7P11 TTC21B ZNF784 KPNA4 SNORD67 LOC124900440 VN2R10P LNCOG FMO9P C20orf96 LOC124903417 ENSG00000228437 LSM5 NMD3 PLIN3 AQP5 DIAPH3 COX6B1
MROH1 MMS19 PCDHGC5 RBMX ZMIZ2 DDX39BP2 SUCLG1 LINC03033 DGUOK HACL1 LINC03099 LMBRD1 ENSG00000230731 ANLN POLR3A CTB-30L5.1 OSER1-DT GLOD4 MAD1L1 METTL23 PDLIM5 LOC105379109 LY6K AL592146.1 HGH1
DYNLRB1 IGF2BP2-AS1 ANAPC10 KLHDC3 SNCAIP-AS3 CCDC66 RHBDD2 CHRNA6 DNAJB1 PARN SPAAR CES4A EEF1G MIR155HG GLRX5 RPS20P9 ZDHHC12 HM13 ENSG00000234476 SEC61A1 SIRPB2 NPC2 DPH5 ENSG00000234142 LINC00869
PDXP-DT GBP6 ERC2 HHLA2 PRRG1 LINC00921 LINC02518 ENSG00000264668 RAG1 RASGEF1C PCNX4-DT ARHGAP28 RPL10AP9 HDAC4 OLFML3 ITGA3 ACAA1 HYI ENSG00000227227 MIR3945HG GPR183 UNC50 HYCC1 PTRHD1 ENSG00000228098
SNX4 STUM ENSG00000248692 TMEM165 MTMR14 LOC101928893 TLE3 AAMP ENSG00000282432 PTPRM TRIM56 ATL2 RPL24 ATP6V1B2 AC011586.1 CERS6 C3orf38 DTHD1 DGKD ENSG00000241143 ACTR3C PTHLH AC087749.2 VPS8 EEF1A1
TXNDC8 TGM5 RNF111 MPPE1 LMTK2 ENSG00000280435 TARID IL18 BCAN-AS2 ZNF395 ACTG1 TIPARP CCDC162P AL034349.1 DEPDC5 HOXC9 CDH24 ABCB8 MXRA7 NUCB2 ENSG00000250929 MIR4289 ZNF25-DT DEPP1 BAIAP2
ENSG00000280828 MKKS EPB41 LINC01978 FAP PPP1CC POPDC2 PPBP RPGRIP1 KRT6A SLA LMBR1 GPR108 ENSG00000258999 LOC124902629 MIR1273C KRT6C GPNMB UBE2F HDGFL3 SP1 HMGN5 NKAPP1 CDHR3 PGAP2
PTPRH YIF1A PSG5 PPM1K-DT LAMTOR1 SLC9B2 GRN CCDC190 ENSG00000235083 SAMD9 FALEC TSHR HSF2 VIPR1 AL049794.2 RNU6-380P IRF9 MS4A5 ANP32A SLC2A8 AC005355.1 DENND3 PHF12 SCEL OXSM
CEP112 FER1L6-AS1 SYNE1-AS1 IMPG1 APOM ST7L ENSG00000227702 GRAMD1B SLC22A11 BBOX1 PON2 Z99943.1 PIK3C2G ITPK1 AC100778.3 LPAR1 ACADVL MATCAP2 TMBIM6 SDE2 LPXN TCTN1 PRKAB1 PABPC1L ENSG00000231034
PSMB9 MIMS2 AL513211.1 ENSG00000151067 LOC124900414 C4BPB ENSG00000229938 SAP30L-AS1 GCC2 HOXB13 AC011731.1 SPATA13 CCL26 CNTRL RRP9 AGK LRCH4 QPCTL UBE2G1 KLC1 ENSG00000197943 ENSG00000258685 NPLOC4 NAE1 LOC101927588
FAM174A-DT UQCRBP2 ENSG00000188365 FXYD6-AS1 CDKN1B LMNA RNU6-1272P LOC101927822 REV3L MED20 ENSG00000266304 SPX VPS39 CTSH SAA2-SAA4 AP001178.3 VAV3 LIF LARP6 LYPD1 ENSG00000256292 GPC4 RAET1E ZNF639 HOXA3
RNA5SP429 TYW1 ATIC LINC01619 SCAF11 BCO2 ENSG00000265818 RNF141 SNORD19 TTF2 NET1 GARIN5A ENSG00000229386 SNORA80D TRA2B UBP1 DNASE2 PLA2G4D CDS1 ERAP2 TFE3 GPD1L UBE2V1 SLC9A6 LINC02615
CLSTN3 EXOC2 LOC100130801 DFFB CCDC175 TOR1AIP1 AC104823.1 RNF217 SIRPG SULT6B1 RNF10 AP002812.2 MACROD2 TEF FOXK2 LINC00210 RNU7-8P ENSG00000272734 IGSF10 SNORD45B LINC00492 EPB41L1 SPOP AC010327.5 RNASE7
HMOX2 RNU6-693P IQCH-AS1 RNU6-398P NGLY1 EBPL TLR6 NMI OAS3 ATP13A3 LOC124904686 DNER ENSG00000229052 IQCK EBAG9 AC073641.1 RNU6-809P SMAP2 KIFC3 HOXB3 FOCAD-AS1 LINC00607 TMEM242 ENSG00000234477 UMLILO
BHMT PRELID1 NLGN1 ITSN1 ENSG00000275386 ZBTB21 TRAV13-2 ENSG00000258325 TBC1D10B ZNF492 SLC24A1 EHD1 NEXN-AS1 MIR5787 CAMSAP2 INO80B-WBP1 ENSG00000265946 NUP62 RPL5P24 RNU4-38P RN7SKP11 MIR4280 ANKRD11-DT ALKBH8 ENSG00000223797
TCF4 ENSG00000232912 AC015936.2 EGFLAM RBBP8 AL449266.1 ENSG00000273537 AC091563.1 RNU6ATAC HMGA2-AS1 RIDA PLEKHH1 SNX21 ENSG00000253677 FCSK ENSG00000271980 TNIP2 ENSG00000257221 SPC24 KITLG ARHGAP19 NDUFB4 SLC49A4 ENSG00000226652 BRAF
SNX27 MCC TCEANC WRAP53 AC018607.1 ZFP57 SEPTIN7 SSR4 HSPD1 TGFBR1 NDUFAF8 ENSG00000280362 GAB1 GPX3 TMEM125 ENSG00000248539 ENSG00000181222 AC051619.8 FAM81B C6orf132 ZMYM2 LLGL2 ADSS2 SNAP23 ARMC10
PMFBP1 CERS4 OSTCP2 DCUN1D5 SH3KBP1 ENSG00000267582 RNA5SP111 TMPRSS4 ENSG00000283219 PRKCH-AS1 AC015912.1 STARD4-AS1 MELK CPT2 RNU7-77P LINC01549 IVD TNFAIP6 RN7SL570P PTPN14 ENSG00000224727 AC012462.2 ATG5 C1QTNF6 RSAD1
HSPB1 UBTF AC133106.1 MTFR1L VAMP1 AC025437.5 CGRRF1 CLINT1 ENTREP1 RNF214 H3-3B CASP14 CCDC15 CWC27 STYXL1 PLCE1-AS2 UGP2 REXO5 MYH10 TUT1 TTN MSN SEMA4C BFSP1 GABRR1
CCDC102B CREB3L4 PMS2 LINC00857 EDNRA CCNH DIAPH2-AS1 COL12A1 KCNC3 KCNAB1 RXFP4 TMEM41B PTPRF LRATD2 ENSG00000274293 CST4 ENSG00000236514 SEPHS1 URGCP-MRPS24 ENSG00000239280 LINC00933 KHDC4 SELENOW ENSG00000259372 ZNF584
ENSG00000255663 ANKRD16 LRRC31 ENSG00000254979 VWA3A CAMK1G NDST2 ENSG00000248587 UMAD1 PRKG1 TTLL5 GOLGA8A LOC101929718 CLIP1 PSMA6 ENSG00000270591 C17orf67 DENND2B ENSG00000273291 ZNF555 GLCE SLC38A9 CCDC68 SZRD1 SLC15A2
SOS2 CEBPB-AS1 BLVRA KLRC2 RPS13P4 ACAA2 RALGAPA1 AC105275.2 RAPGEF4 SNORD38C TP53BP1 FAAP24 SFN ENSG00000225969 PACRG AC012065.1 SATB1 AC005696.1 GCNT3 AL121890.4 PGD COPS5 ZNF286A BPTF ARIH1
MIR205HG KLF17P2 INTS7 PGAP4 TMEM44 ENSG00000253553 BCR SPEF2 HMGB1P7 LFNG TENT4A ADAMTS12 MYL2 HYLS1 CSTF3-DT PHLDB2 ISOC2 ENSG00000244682 AC087392.5 RN7SL153P WASHC5 ENSG00000278973 FBXO42 P4HA3 C10orf90
TMEM161B TMOD4 DDX41 TUBAP14 OPA1 MAP2K5 ITGB1 MIR550B2 DDO IGDCC4 KRTAP4-8 TIMM50 PFKP BAZ2B TMX1 ZFP36L1 LMAN2L MTND4P12 GRHL2-DT ENSG00000244009 AC027281.1 PTPRK USP32 ALG10 DKK2
SACM1L SNORD1B MALRD1 AP4E1 NRDC CYRIB PPM1L IL1RAP AKR1A1 KCTD3 CFAP20 BEGAIN MIR542 RNU6-316P ENSG00000229766 KRTAP4-1 RNU4-59P LOC105373496 APOBEC3B SUCO GID4 ENSG00000259586 ENSG00000251396 XPO5 IFI44L
CSF1R BUB1B ENSG00000252787 GLRX3 AC010328.1 SGCA LRRC71 RNU6-782P ENSG00000257137 NR3C1 RNU6-1291P ENSG00000237892 AC004477.3 HSH2D TSC22D3 GOLPH3L CREM ABHD10 AOPEP UPP1 PLA2G6 MIR181A2HG ZNF630 PSMG4 AP003027.1
ACTN1-DT ENSG00000004866 RBM20 C19orf53 CFAP107 LINC01559 NRP1 AC092675.1 DYNC2H1 C12orf75 ENSG00000262879 CRYBG1 SNORD114-29 USP33 IL18R1 PGAP6 DPY19L3 NR2E3 RNU6-1073P GTF2IP9 GATA3-AS1 OTUB1 RPL31P25 ZNF212 IL40
LTAP1 RPL23AP66 HOXC11 AC114956.3 MAP3K9-DT TMEM167A MID1 LOC124900217 ENSG00000225513 ENSG00000259242 ENSG00000280187 ENSG00000248288 CASKIN2 C19orf48P AKAP7 TRD-AS1 TMEM143 PXYLP1 PCLAF SNHG16 HOXB9 KANK1 PLBD1 ATP5F1B CCDC74A
AC080013.5 WSB2 PPHLN1 IFT52 LOC105375747 CPA4 TRAJ31 H2AZ2-DT ZNF337 RGS4 AP2B1 ISG15 SIK2 TMPRSS3 PDZK1IP1 AC137630.3 FASTKD2 CXADR ENSG00000231653 CHURC1 XIAP ENSG00000253196 RNU6-1106P SLC7A8 DR1
TEKT1 ENSG00000270321 KRTAP10-5 ZNF726 DCAF5 ZNF165 ZNF700 TFRC OOSP1P1 ENSG00000250222 ARF1 B4GALT3 IRGM MBNL1-AS1 RSPH4A SGO1 SFXN3 IL4R SEMA3D KIF18A LYZL2 AP001437.1 TRIOBP LIFR FKBP1A
TNFRSF21 AC111170.1 MIR4662A AL352984.1 ITK ENSG00000251079 PEAK1 UBASH3B TCTA BMPR1B AC027045.2 ENSG00000280050 AC005828.4 NSMCE1-DT AC025031.4 AHRR GNE TMED10 MIR6876 NLRP2 RNY4P24 CCDC62 AKR1B10 LMAN2 TECR
FLACC1 C1orf21 PRDM10-DT RPL10P7 USP1 RNF19A HPN RNU7-79P ZNF763 RPL18P4 MDH1B GALNT6 MRPL55 CHPF2 ENSG00000229989 AC005920.1 ZNF670-ZNF695 RNU6-1327P NSUN3 TMEM144 AC019349.1 ARHGEF26-AS1 THSD4 AP005899.1 PXN-AS1
EIF5 RRAGC-DT PJA1 ENSG00000263293 ENSG00000279815 NDUFV3 THRAP3 KIAA2012 RANBP2 SHANK1 HPGD RNU6-800P GATB SMARCD1 JUNB ZNF682 OS9 ENC1 SCHIP1 MRPS9-AS1 ANKHD1-DT EVPL RN7SL51P XRCC4 ENSG00000283451
ANP32E IPO4 ENSG00000260828 RNA5SP166 CREG1 INO80 LMAN1L SLC25A25 ARMH4 ZNF600 ABHD17C ENSG00000270954 ENSG00000214533 SCRIB ENSG00000215296 ENSG00000255139 MTND3P25 ULBP1 LINC01748 RNU4-73P AL138831.2 PDZD2 TOM1 TIGD2 ENSG00000224078
OTUB2 ZNF823 ZNF510 ENSG00000251159 CPEB2-DT AL355994.3 MYEOV BMP1 CCDC61 AC073957.1 AHNAK2 CALD1 RN7SL1 TMEM207 BRPF3 PDK3 EML2 RDH12 RBBP8NL VEGFD PLAUR ENSG00000226329 SMIM26 AC074050.2 ENSG00000248050
AC092567.1 NACA4P ADAM22 NORAD LINC00589 TCF12 AC084781.2 GLUD1P2 ZNF329 LINC02028 MRPL18 TRIM3 AC064805.1 ENSG00000245750 ZFAND2B AL596094.1 ENSG00000278863 COMMD1 SEC23A-AS1 NDST3 PPP6R1 DDX46 HK1 KCNA10 NAP1L2
RNU1-19P CEP44 SSPN-AS1 ENSG00000223866 NUSAP1 OSBP RAET1L AGPS LARP1 ENSG00000224505 TADA1 AP001330.1 SPRING1 ENSG00000248966 FAM222B NUP35 MRPL49 ENSG00000267756 PPP1R9B EIF2AK3 ZSCAN23 LOC124900322 ENSG00000233723 MIR638 ENSG00000263873
ZHX1-C8orf76 CHST15 SGPP1 SUFU ZNF251 ENSG00000256028 PTMA MIR34AHG ZSWIM3 SLC4A7 PNISR GRPEL1 VMA22 VPS52 LOC102723690 ENSG00000258179 ENSG00000270969 ENSG00000256155 AP006748.1 XAGE5 AP002761.4 HRCT1 ADAMTS3 SIAE GMPR2
LINC01972 GCHFR ENSG00000254197 RNU7-84P ENSG00000176510 CDADC1 ZNF616 GPR137C WDR81 FYTTD1 DDX39A TRIO REXO2 ENSG00000278952 AC004895.1 LRRC8A DCAF7 LINC02609 NOS1 FMO5 ENSG00000268750 PICALM ZBED6 COMTD1 ABCB9
LRRC1 DNTTIP2 AL157400.3 VWA2 AC008280.3 LPP ENSG00000257878 HAS3 PDCD1LG2 HDAC5 RAB11B ENSG00000261553 PNPLA7 LINC00910 PDE4DIP LOC100131496 DPP9 ENSG00000130703 LDAF1 NFE2L1 BCOR RIPK2 ENSG00000186854 TP53RK AC092953.2
CNIH1 AC008147.1 SDK2 ENSG00000279489 EIF4G3 BCDIN3D DPY19L3-DT NDUFAF5 ENSG00000260475 TMBIM1 EDN1 GNAS PLAC1 CAMTA2 CLNK SPTBN1 AL590609.3 ZNF691-DT SLC9C2 ZNF20 MTND2P2 SQLE LINC00240 M1AP MBLAC2
PRPF39 ZNF324B CDH7 ZNF624 DERA ZNF724 AL645941.1 SPRY1 MIR4435-2HG ENSG00000241362 FAM86C2P LGALS3 MOCS2-DT CLVS1 LINC03048 ALG10B CCDC86 MRPL28 LINC01111 ITGB4 AL160411.1 GCC1 CD70 ENSG00000251614 HSPA2-AS1
MBNL2 FMN1 CYB5R2 TOMM70 CD163 ANKRD17 ENSG00000232879 ENSG00000253186 DPP3 UBB AC068790.5 ENSG00000224415 DIPK1A DSCR4 DNAH12 VTRNA1-1 JAKMIP1 HNRNPDL PFKM TRIM5 TRAFD1 LIMS1 DNAJB13 GORASP2 POGZ
AC093620.1 ENSG00000267179 AC243965.2 VPS35 SCAND1 CREG2 LOC124903587 FLAD1 PGBD4 ENSG00000257146 SH3BP5 SPATS2 SELENOM ENSG00000236307 GMNN ENSG00000214772 INTS4 SYNE1 ENSG00000238022 SEC22A SLC44A4 SLFN12 ARHGAP19-SLIT1 ZNF433-AS1 STIL
LINC02331 ESRRG ACSM1 SGPL1 RPL23A MFF GMPSP1 CYP4F12 COPS2 PLEKHM1 ZNF513 ENSG00000196295 ENSG00000213904 ITGA9-AS1 ACVR1 SPAG5 ENSG00000233805 RNF212 HS6ST2 HDAC1 ENSG00000205754 ZNF385B RASGRF1 AC012055.1 PER3
GRB2 CDR2L NAXD-AS1 GNAI2 CMTM6 OTX1 ZDHHC3 LINC00940 ENSG00000230438 CIDEB UTP4 NRM NDUFAF6 SLC1A5 VIM GIMAP5 GPN1 ENSG00000250129 ENSG00000273270 DPYSL2 PLXNA4 MAP4K3-DT PROX1 FOLR2 PTGES3L-AARSD1
TMEM108 LOC105371956 LINC01914 ENSG00000239899 NR1H5P LOC124904048 OSGIN2 NUTF2P6 TACC1 TRAJ1 STRN4 RAB11B-AS1 ENSG00000258689 NRAD1 ALDH3B1 ZDHHC20P2 ENSG00000280160 NDUFV2 ENSG00000279450 C18orf32 ENSG00000258973 MRPS25 ENSG00000232096 HPS1 CDK13
YAE1-DT SEC14L2 MYPN GBP1 BCL2A1 TMEM232 KNL1 ENSG00000242162 ENSG00000235790 POLQ ENSG00000250362 DDTP1 IL4I1 ANXA1 LINC01416 SLC43A1 LINC03002 S100A13 AC005972.3 NONO RNU7-124P RMI2 BATF3 ENSG00000278592 AP002478.2
PLEKHG1 AC109347.2 LINC01778 PCID2 ENSG00000214121 RPGR CNTLN ENSG00000255471 H1-9P AGBL5-AS1 IPO11 MRPS35 KCTD10 R3HDM1 ZNF195 HSD17B7 TENM2 RN7SKP190 ENSG00000181355 RN7SL413P SPNS3 ARL14EP UBAP1 MACF1 PABPC4L
DGKB FAM186A AC010201.1 DHRS2 ACP6 PSMD11 TMEM100 PURB RPS24P12 ENSG00000182621 BMAL2 FMO1 DDX27 IER2 NAV3 EXOC5 ELFN1-AS1 ENSG00000282682 SH2D1B LINC00639 ELF1 LSM12 DYSF HEY1 CCT6P1
FAM222A-AS1 RPRD1B ENSG00000270562 ILRUN-AS1 ENSG00000262708 CYC1 RPL28 RN7SL530P HOXA13 LOC124903037 FRMD6 AC105271.1 ENSG00000236269 BTBD19 LOC124900267 KANK3 LOC105372143 FGFR1 AL445309.1 DDHD1 ST3GAL4 CTH RAB30-DT HHIP EFL1
SIX3-AS1 ENSG00000158747 C1orf35 AC069209.1 UFC1 C5orf22 RPLP0P12 ZNF85 TTC19 ENSG00000251569 AC096920.1 NETO1 ENSG00000244153 H1-3 CAV2 TMT1A NRXN3 EXOC3L4 TTBK2 RNU6-554P PIGM ADGRL2 WDR70 AC104063.1 LOC124904154
ARHGAP32 ZNF440 MX1 FNBP1 SPAG9 AP005482.3 SNORD16 COL14A1 AC005162.2 KALRN OIP5-AS1 AC004870.2 DNAJB4 CCDC192 TMEM59 TM9SF4 MGRN1 FOXD3 LOC101928994 GLI2 FBP1 HTT SLC2A9-AS1 LCMT2 DRC3
RFX1 TUBD1 PJA2 TRAV12-2 ZDHHC1 SAA1 AC092807.2 DNAJB2 ENSG00000279576 AP3D1 LMF1 UBAC2 ENSG00000261045 OXCT1 TRIM58 KCTD16 PPP4R1 MCOLN1 INTS14 ENSG00000258256 CLUHP3 SBSN ASAH2B MIR8079 ZC3H7B
FGL1 BLCAP JMJD7-PLA2G4B LCORL RGS17 DENR GARIN2 TMEM177 INHBA AC090510.3 RAD51-AS1 B3GALNT2 PODXL BCL2 ENSG00000242771 UCHL3 RNU6-501P C4orf51 MUC7 WARS2 ZFYVE21 TRAPPC3L ENSG00000280139 HSD17B11 ENAM
ENSG00000251484 DENND6A-DT CLCN5 RPS5P5 ZNF141 ATP6AP2 EMC10 AL031668.1 UCK2 TSACC SPAG7 EFNA5 PTRH2 DPH5-DT CORIN-AS1 WDR25 EEPD1 C9orf78 DNAJC17 SCNN1A AC097461.1 KC6 AL161716.1 FOSL1 LTBP1
LOC101928093 TMEM105 RORA-AS1 WEE1 HSPB2-C11orf52 KLHDC1 PDLIM1 DBNL TOM1L2 PHAF1 PCDH15 STK11 HSPA5-DT DCBLD2 PPP4R3B NDRG1 ENSG00000279781 ADGRD1 C2CD2 KLHL4 GLYATL1-AS1 PHACTR3 AL020997.2 CLK2 ENSG00000266913
AL121890.5 RNASE4 ABCA10 CACNA2D1 AL117332.1 CPNE9 MIR5694 MGP YBX3 ZFYVE19 IL15 APPL1 ENSG00000259059 CCDC14 RBM27 AL137856.1 NCK1 TMEM156 ENSG00000228624 HOXA1 EPHX3 LINC01485 RAD51 ENSG00000268889 MYBBP1A
CCNG1 SPPL3 ENSG00000257097 ENSG00000255292 ZG16B PHKG1 CENPO KCNJ5-AS1 AL138690.1 FMNL3 CREB5 SBDSP1 AC010463.3 RIN3 MSMP PTMS PPARG AC064801.1 CPD MDP1 ENSG00000234076 LONRF3 ENSG00000281772 ENSG00000237719 HNRNPC
ENSG00000219368 RFC2 AC074327.1 SLC26A2 AC078828.1 GTSF1L PRPSAP2 KRT17 ENSG00000240790 SLFN5 ENSG00000251999 ZMYND8 PRPF19P1 AREG SDHAF2 HES4 BORCS5 ENSG00000277694 LINC02541 LINC02897 IGSF9 OR7E28P LINC02172 HACD1 PPA1
TRIM37 AIFM2 PC RNF135 NREP-AS1 LINC00484 ENSG00000283460 ENSG00000260650 PMS1 AC026316.2 RNA5SP272 ENSG00000241990 THADA ABCB10 SLC9A8 TTC6 ENSG00000219491 COPB1 PLCZ1 RPL35A AC091493.1 PCGF6 SUPT5H C20orf203 ZG16
CCNYL2 BDP1 DNM2 ENSG00000230185 WDR43 PRPF19 WTAPP1 WDR55 MAST1 ATG4C PDXDC1 ARG2 MED8 DCAF8 KLHL3 TTLL3 ACCS CRYAB

Factor: PBX4 (PBX homeobox 4)
